positive regulation of melanin biosynthetic process
Sus scrofa, Gene Ontology annotations

Any process that activates or increases the rate or extent of the chemical reactions and pathways resulting in the formation of melanin.

Identifier: GO:0048023
Synonyms: positive regulation of melanin anabolism; positive regulation of melanin biosynthesis; positive regulation of melanin formation; positive regulation of melanin synthesis; up regulation of melanin biosynthetic process; up-regulation of melanin biosynthetic process
Parent terms: is a regulation of melanin biosynthetic process; is a positive regulation of secondary metabolite biosynthetic process
Regulates: positively regulates melanin biosynthetic process
Aspect: biological process
Evidence codes: IEA electronic annotation

Genes annotated directly: involved in, IEA (6):
MC1R, PMEL, TYRP1, ASIP, CDH3, GIPC1
